Organism: Mus musculus
Source: Alliance of Genome Resources curated wild-type expression
Aspect: anatomical structure

Genes expressed here (155):
- Sall3 (spalt like transcription factor 3): (TS23, RNA in situ) PMID:21267068
- Apod: (TS23, RNA in situ) PMID:21267068
- Ogn: (TS23, RNA in situ) PMID:21267068
- Hsd17b4 (hydroxysteroid (17-beta) dehydrogenase 4): (TS23, RNA in situ) PMID:21267068
- Slc24a3: (TS23, RNA in situ) PMID:21267068
- Fibin: (TS23, RNA in situ) PMID:21267068
- Serpine2: (TS23, RNA in situ) PMID:21267068
- Slc44a5: (TS23, RNA in situ) PMID:21267068
- Gucy1b1: (TS23, RNA in situ) PMID:21267068
- Irx4: (TS23, RNA in situ) PMID:21267068
- Mkln1: (TS22, RNA in situ) PMID:17049906
- Tox: (TS23, RNA in situ) PMID:21267068
- Pamr1: (TS23, RNA in situ) PMID:21267068
- Sgk1: (TS23, RNA in situ) PMID:21267068
- Begain: (TS23, RNA in situ) PMID:21267068
- Thbs1: (TS23, RNA in situ) PMID:21267068
- Cspg4: (TS23, RNA in situ) PMID:21267068
- Cacna2d2: (TS23, RNA in situ) PMID:21267068
- Chrm2: (TS23, RNA in situ) PMID:21267068
- Man1a: (TS23, RNA in situ) PMID:21267068
- Aoc3 (amine oxidase, copper containing 3): (TS25, immunohistochemistry) PMID:18729210
- Egfl6: (TS23, RNA in situ) PMID:21267068
- Nfatc2: (TS23, RNA in situ) PMID:21267068
- Lrrn3: (TS23, RNA in situ) PMID:21267068
- Cd47: (TS23, RNA in situ) PMID:21267068
- Slc38a7: (TS23, RNA in situ) PMID:21267068
- Lrrtm3: (TS23, RNA in situ) PMID:21267068
- Sostdc1: (TS23, RNA in situ) PMID:21267068
- Cacna1d: (TS23, RNA in situ) PMID:21267068
- Atp6v1b1: (TS23, RNA in situ) PMID:21267068
- Mmp17: (TS22, knock-in reporter) PMID:28926609
- Stx2 (syntaxin 2): (TS21, immunohistochemistry) PMID:1581962
- Eln: (TS23, RNA in situ) PMID:21267068
- Srpx2 (sushi-repeat-containing protein, X-linked 2): (TS23, RNA in situ) PMID:21267068
- Gpm6a: (TS23, RNA in situ) PMID:21267068
- Cdh13: (TS23, RNA in situ) PMID:21267068
- Prlr: (TS23, RNA in situ) PMID:21267068
- S1pr3: (TS22, RNA in situ) PMID:11443127
- Syt13: (TS23, RNA in situ) PMID:21267068
- Lama4 (laminin, alpha 4): (TS23, RNA in situ) PMID:21267068
- Nr2f2: (TS23, RNA in situ) PMID:21267068
- Nbl1: (TS23, RNA in situ) PMID:21267068
- Gpx7: (TS23, RNA in situ) PMID:21267068
- Flrt3: (TS23, RNA in situ) PMID:21267068
- Satb2: (TS22, RNA in situ) PMID:21089028; (TS21, RNA in situ) PMID:21089028
- Dhrs2: (TS23, RNA in situ) PMID:21267068
- Mir721: (TS23, RNA in situ) PMID:21267068
- Sumo1: (TS21, RNA in situ) PMID:16990542
- Emx2 (empty spiracles homeobox 2): (TS23, RNA in situ) PMID:21267068
- En1: (TS21, RNA in situ) PMID:41253813
- Ltbp2 (latent transforming growth factor beta binding protein 2): (TS23, RNA in situ) PMID:21267068
- Psd: (TS23, RNA in situ) PMID:21267068
- Sned1: (TS23, RNA in situ) PMID:21267068
- Tbx15: (TS21, RNA in situ) PMID:41253813
- Mir181a-1: (TS23, RNA in situ) PMID:21267068
- Scube3: (TS20, knock-in reporter) PMID:20957652
- Fndc1: (TS23, RNA in situ) PMID:21267068
- Adamts12: (TS23, RNA in situ) PMID:21267068
- Bambi: (TS23, RNA in situ) PMID:21267068
- Igsf10: (TS23, RNA in situ) PMID:21267068
- Glce: (TS23, RNA in situ) PMID:21267068
- Nts: (TS23, RNA in situ) PMID:21267068
- Hpgd: (TS23, RNA in situ) PMID:21267068
- Glis3: (TS23, RNA in situ) PMID:21267068
- Dlk1: (TS21, RNA in situ) PMID:41253813
- Unc5c: (TS23, RNA in situ) PMID:21267068
- Met: (TS23, RNA in situ) PMID:21267068
- Stmn2: (TS23, RNA in situ) PMID:21267068
- Dpt: (TS23, RNA in situ) PMID:21267068
- Fkbp1a: (TS23, RNA in situ) PMID:21267068
- Pax3: (TS23, RNA in situ) PMID:21267068
- Crabp2: (TS23, RNA in situ) PMID:21267068
- Gfra1: (TS23, RNA in situ) PMID:21267068
- D16Ertd472e: (TS23, RNA in situ) PMID:21267068
- Vsx2: (TS23, RNA in situ) PMID:7914735; (TS22, RNA in situ) PMID:7914735
- Clcf1: (TS24, RNA in situ) PMID:15683542
- Cep83: (TS23, RNA in situ) PMID:21267068
- Bmp3: (TS23, RNA in situ) PMID:21267068
- Fat3: (TS23, RNA in situ) PMID:21267068
- Tmem26: (TS23, RNA in situ) PMID:21267068
- Pam: (TS23, RNA in situ) PMID:21267068
- Slc6a2: (TS23, RNA in situ) PMID:21267068
- Unc5d: (TS23, RNA in situ) PMID:21267068
- Corin: (TS23, RNA in situ) PMID:21267068
- Tnc: (TS23, RNA in situ) PMID:21267068
- Tbx18: (TS23, RNA in situ) PMID:21267068; (TS21, RNA in situ) PMID:41253813
- Mir16-1: (TS23, RNA in situ) PMID:21267068
- Cxcl12: (TS23, RNA in situ) PMID:21267068
- Cdh2 (cadherin 2): (TS23, RNA in situ) PMID:21267068
- Cdon: (TS21, RNA in situ) PMID:10974670
- Tpsab1: (TS22, RNA in situ) PMID:16777228
- Dab1: (TS23, RNA in situ) PMID:21267068
- Lef1: (TS22, RNA in situ) PMID:8223271; (TS21, RNA in situ) PMID:41253813; 1 more
- Gdf10 (growth differentiation factor 10): (TS23, RNA in situ) PMID:21267068
- Tle2: (TS23, RNA in situ) PMID:21267068
- Ankrd17: (TS23, knock-in reporter) PMID:11165478
- Entpd3: (TS23, RNA in situ) PMID:21267068
- Crlf1: (TS23, RNA in situ) PMID:21267068; (TS24, RNA in situ) PMID:15683542
- Lrrn1: (TS23, RNA in situ) PMID:21267068
- Svep1 (sushi, von Willebrand factor type A, EGF and pentraxin domain containing 1): (TS23, RNA in situ) PMID:21267068
- Tnfrsf21: (TS23, RNA in situ) PMID:21267068
- Foxd1: (TS20, RNA in situ) PMID:41253813; (TS23, RNA in situ) PMID:21267068
- Ivns1abp: (TS23, RNA in situ) PMID:21267068
- Lhx8: (TS20, RNA in situ) PMID:41253813
- Igh-VS107: (TS23, RNA in situ) PMID:21267068
- Irs2: (TS23, RNA in situ) PMID:21267068
- Prdm16: (TS22, RNA in situ) PMID:17467076
- S100a10: (TS23, RNA in situ) PMID:21267068
- Ddit4l: (TS23, RNA in situ) PMID:21267068
- Vcan: (TS21, immunohistochemistry) PMID:26385570
- Arpp21 (cyclic AMP-regulated phosphoprotein, 21): (TS23, RNA in situ) PMID:21267068
- Plk2: (TS23, RNA in situ) PMID:21267068
- Mir181c: (TS23, RNA in situ) PMID:21267068
- Kcnk1: (TS23, RNA in situ) PMID:21267068
- Btbd3: (TS23, RNA in situ) PMID:21267068
- Gpc1: (TS23, RNA in situ) PMID:21267068
- Ctnna2: (TS23, RNA in situ) PMID:21267068
- Aqp1: (TS23, RNA in situ) PMID:21267068
- Mef2c: (TS23, RNA in situ) PMID:21267068
- Tpsb2: (TS22, RNA in situ) PMID:16777228
- Snap25: (TS23, RNA in situ) PMID:21267068
- Osr1: (TS23, RNA in situ) PMID:21267068
- Cma1: (TS22, RNA in situ) PMID:16777228
- Kcnj14: (TS23, RNA in situ) PMID:21267068
- Thsd4: (TS23, RNA in situ) PMID:21267068
- Rgs16: (TS23, RNA in situ) PMID:21267068
- Plpp3: (TS23, RNA in situ) PMID:21267068
- Trps1: (TS23, RNA in situ) PMID:21267068
- Zeb2: (TS23, RNA in situ) PMID:21267068
- Tcf7l2: (TS23, RNA in situ) PMID:21267068
- Lmcd1: (TS23, RNA in situ) PMID:21267068
- Slc26a7: (TS23, RNA in situ) PMID:21267068
- Mir16-2: (TS23, RNA in situ) PMID:21267068
- Bmp4: (TS20, RNA in situ) PMID:7577436
- Rab27a: (TS23, RNA in situ) PMID:21267068
- Itga8: (TS23, RNA in situ) PMID:21267068
- Tcf7: (TS21, RNA in situ) PMID:8223271
- Tac1: (TS23, RNA in situ) PMID:7545574
- Nsd2: (TS21, RNA in situ) PMID:9618163
- Eya1: (TS21, RNA in situ) PMID:16990542
- Dipk1c: (TS23, RNA in situ) PMID:21267068
- Epha7: (TS23, RNA in situ) PMID:21267068
- Chst2: (TS23, RNA in situ) PMID:21267068
- Kera: (TS23, RNA in situ) PMID:21267068
- Cd248 (CD248 antigen, endosialin): (TS23, immunohistochemistry) PMID:16965941
- Fbln5: (TS23, RNA in situ) PMID:21267068
- Slc9b2: (TS23, RNA in situ) PMID:21267068
- Epha3: (TS23, RNA in situ) PMID:21267068
- Mmp2: (TS22, RNA in situ) PMID:1373140
- Pde3a: (TS23, RNA in situ) PMID:21267068
- Msx2: (TS20, RNA in situ) PMID:7577436
- Pou3f3: (TS23, RNA in situ) PMID:21267068
- Alb (albumin): (TS23, RNA in situ) PMID:21267068
- Mir181a-2: (TS23, RNA in situ) PMID:21267068
- Avpr1a: (TS23, RNA in situ) PMID:21267068

Further genes annotated to more specific terms (3):
- Hdac1 (histone deacetylase 1)
- Lrriq1 (leucine-rich repeats and IQ motif containing 1)
- Otx1 (orthodenticle homeobox 1)

Structure: upper lip
Identifier: EMAPA:17925
Parent terms: is a lip; part of upper jaw
Child terms with annotated genes: philtrum (5); upper lip skin (2)
